Organism: Homo sapiens
Source: Enrichr library ProteomicsDB 2020
Set type: proteins with high abundance in a cell line or tissue by mass spectrometry
Resource: https://www.proteomicsdb.org/

Genes (346):
ABCB1 ABCC1 ABCE1 ACO2 ACP6 ACSL3 ACSL4 ACTN1 ADAT1 AFG3L2 AGAP2 AGPS AHDC1 AHNAK ALCAM ALG12 ANXA6 ARHGAP39 ARMCX2 ATL3 ATP2A2 AXL BAG6 BARD1 BCAM
BCOR BPHL BTN2A1 C8orf82 C9orf43 CABP7 CAND2 CANX CAPN2 CASZ1 CBFA2T2 CCDC102A CCDC47 CCDC88C CCDC90B CCT6B CDH2 CEP128 CFL2 CKAP4 CLDN1 CLGN CLIC4 CLPX CNEP1R1
CNTNAP1 CPAP CPNE2 CRK CROCC CS CSPP1 CTHRC1 CTNNBL1 CTPS1 CYB561D2 CYB5R3 CYC1 CYRIB DAGLB DARS2 DDOST DDX1 DECR2 DEGS1 DEPDC7 DERL1 DERL2 DHX40 DMAC2L
DNLZ DOLPP1 ECI1 EEF1A2 EEF1D EHD1 EI24 ELOVL1 ELOVL5 EMP3 ENG EPB41L3 EPC1 ERCC2 ERCC6 ESYT1 ESYT2 EVI5 EXD2 EZR FAAP100 FAM91A1 FANCA FASTKD5 FBXL18
FBXO11 FCER1G FERMT2 FH FKBP2 FLNC FMNL2 FUBP3 FYCO1 GANAB GDAP1 GGCX GNA11 GNAS GNB1 GNPAT GOLT1B GOSR2 GOT2 GPR180 GTF2IRD1 GUF1 HACD3 HDLBP HEATR3
HELZ HERC2 HIGD1A HINT2 HMOX2 HSD17B11 HSP90AA1 HSPA13 HSPA9 HSPB6 HTRA2 HYOU1 IBA57 IKBIP IL18 ITGB8 KDELR2 KDM6A KHSRP KIAA1586 KPNB1 KRT10 KRT18 KRT7 KTN1
L1CAM LARP6 LATS1 LETM1 LMTK2 LRP10 LRPPRC LSM1 LYRM2 LYST MAN1B1 MAN2C1 MANSC1 MAST2 MAVS MCAM MCM5 MCM7 ME3 MGAT2 MPDU1 MPP2 MPRIP MPV17L2 MSH5
MT-CO2 MTO1 MYO1C MYOF NCLN NDEL1 NEFM NELFB NR2F2 NT5C2 NT5DC3 NUBPL NUDCD1 NUDT21 P3H3 P3H4 PAPSS1 PCK2 PDE12 PDE1C PDIA4 PDZD11 PGRMC2 PHF12 PHF21A
PICALM PIGQ PIK3C2G PLCB4 PLCD3 PLEKHG4 PLXNA1 PLXNA2 PNPLA6 PNPT1 POLE4 POLG POLI POMK POP1 PPME1 PPP1R14A PPT2 PPTC7 PPWD1 PRCP PRKCSH PRKDC PROCR PTPRF
PUF60 PVR PXMP4 PYGM QSOX2 RAB11A RAB23 RAB2A RAI14 RAP2C RAPGEF2 RARS2 RB1CC1 RCC1 RDX RER1 REST REXO2 RGL2 RHOT2 ROMO1 RPN1 RPN2 RTN1 RTN4
SARS2 SCCPDH SCFD1 SCG2 SDC2 SDHD SEC11A SEC23A SELENOI SENP6 SERPINH1 SFPQ SIGMAR1 SIK2 SLC25A11 SLC25A3 SLC25A32 SLC35A3 SLC37A4 SMPD4 SMURF2 SNX14 SOS2 SPATA20 SPCS2
SPG7 SREBF2 SS18L2 SSBP1 SSR1 SSR4 STARD13 STIM2 STIP1 STOML2 STXBP6 SUMO1 SUMO2 SUOX SUPT6H SUPV3L1 SURF4 SYNGR1 SYNJ2BP TBX3 TCHH TGM2 THAP2 THEM6 THUMPD2
TIAM1 TIMM22 TIMM50 TLCD1 TMEM147 TMEM14C TMEM165 TMEM214 TMEM245 TMEM259 TMEM65 TMPO TMX1 TMX3 TNRC18 TNRC6C TOMM22 TOMM40 TOMM6 TOR1AIP2 TOX4 TP53I3 TPCN1 TRAM1 TRAM2
TRAP1 TRERF1 TRIO TTC13 TTC21B TTC31 TTL UAP1 UBA2 UGCG UGGT1 USP40 VARS1 VPS35 WRNIP1 XRCC5 XRCC6 YIPF2 YWHAE ZBTB2 ZYX

Gene set: Breast MCF-7/adr BTO:0005192 P001564
